Bacterial Isoleucyl-tRNA synthetase (Bact ileS)
Therapeutic Target Database, successful target

Gene: Bact ileS
Synonyms: ileS; Isoleucine--tRNA ligase of Escherichia coli; IRS of Escherichia coli
Class: Carbon-oxygen ligase
EC number: EC 6.1.1.5
Function: Catalyzes the attachment of isoleucine to tRNA(Ile). As IleRS can inadvertently accommodate and process structurally similar amino acids such as valine, to avoid such errors it has two additional distinct tRNA(Ile)-dependent editing activities. One activity is designated as 'pretransfer' editing and involves the hydrolysis of activated Val-AMP. The other activity is designated 'posttransfer' editing and involves deacylation of mischarged Val-tRNA(Ile).

Drugs by highest clinical status
Approved: Mupirocin (modulator)
Terminated: Reveromycin A (inhibitor)
